Organism: Saccharomyces cerevisiae S288C
Source: Alliance of Genome Resources disease annotations
Evidence codes: IEA electronic annotation; IMP mutant phenotype; ISS sequence or structural similarity

Associated genes (82):
- AGX1 (alanine--glyoxylate transaminase): implicated via orthology, IEA based on AGXT (Hsa)
- AIM14 (putative metalloreductase): implicated via orthology, IEA based on Nox4 (Rno)
- AQY1 (Aqy1p): marker via orthology, IEA based on AQP2 (Hsa)
- ATP2 (F1F0 ATP synthase subunit beta): implicated via orthology, IEA based on Atp5f1b (Rno)
- ATP6 (F1F0 ATP synthase subunit a): implicated, IMP PMID:29778688; ISS based on MT-ATP6 (Hsa) PMID:29778688
- BPT1 (ATP-binding cassette bilirubin transporter BPT1): marker via orthology, IEA based on Abcc3 (Rno)
- BZZ1 (Bzz1p): implicated via orthology, IEA based on Trip10 (Rno)
- CCH1 (calcium channel protein CCH1): marker via orthology, IEA based on Cacna1s (Rno)
- CDC42 (Rho family GTPase CDC42): implicated via orthology, IEA based on Cdc42 (Dme)
- CMP2 (calcineurin catalytic subunit A): marker via orthology, IEA based on Ppp3ca (Rno)
- CNA1 (calcineurin catalytic subunit A): marker via orthology, IEA based on Ppp3ca (Rno)
- COF1 (cofilin): marker via orthology, IEA based on Cfl1 (Rno)
- CTA1 (catalase A): implicated via orthology, IEA based on Cat (Rno)
- CTT1 (catalase T): implicated via orthology, IEA based on Cat (Rno)
- CUP9 (Cup9p): marker via orthology, IEA based on Tgif1 (Rno)
- DUG1 (metallodipeptidase): implicated via orthology, IEA based on CNDP1 (Hsa)
- DUN1 (serine/threonine protein kinase DUN1): marker via orthology, IEA based on Chek2 (Rno)
- ECM14 (putative metallocarboxypeptidase): implicated via orthology, IEA based on CPB2 (Hsa) | marker via orthology, IEA based on CPB2 (Hsa)
- ENO1 (phosphopyruvate hydratase ENO1): marker via orthology, IEA based on ENO2 (Hsa)
- ENO2 (phosphopyruvate hydratase ENO2): marker via orthology, IEA based on ENO2 (Hsa)
- ERR1 (phosphopyruvate hydratase ERR1): marker via orthology, IEA based on ENO2 (Hsa)
- ERR2 (phosphopyruvate hydratase ERR2): marker via orthology, IEA based on ENO2 (Hsa)
- ERR3 (phosphopyruvate hydratase ERR3): marker via orthology, IEA based on ENO2 (Hsa)
- FRE5 (putative ferric-chelate reductase): implicated via orthology, IEA based on Nox4 (Rno)
- FRE8 (putative ferric-chelate reductase): implicated via orthology, IEA based on Nox4 (Rno)
- FUS3 (mitogen-activated serine/threonine-protein kinase FUS3): marker via orthology, IEA based on MAPK1 (Hsa)
- FZO1 (mitofusin): marker via orthology, IEA based on Mfn2 (Rno)
- GCY1 (glycerol 2-dehydrogenase (NADP(+)) GCY1): marker via orthology, IEA based on AKR1B1 (Hsa) | implicated via orthology, IEA based on AKR1B1 (Hsa)
- GFA1 (glutamine--fructose-6-phosphate transaminase (isomerizing) GFA1): marker via orthology, IEA based on GFPT1 (Hsa) | implicated via orthology, IEA based on GFPT2 (Hsa)
- GLO1 (lactoylglutathione lyase GLO1): implicated via orthology, IEA based on GLO1 (Hsa)
- GLR1 (glutathione-disulfide reductase GLR1): marker via orthology, IEA based on GSR (Hsa), Gsr (Rno)
- GTT2 (glutathione transferase GTT2): implicated via orthology, IEA based on GSTT1 (Hsa)
- HDA1 (histone deacetylase HDA1): marker via orthology, IEA based on HDAC4 (Hsa)
- HMS1 (Hms1p): marker via orthology, IEA based on Srebf2 (Rno)
- HMT1 (protein-arginine omega-N methyltransferase HMT1): marker via orthology, IEA based on Prmt1 (Rno)
- HMX1 (Hmx1p): marker via orthology, IEA based on Hmox1 (Rno)
- IRC24 (sepiapterin reductase family protein IRC24): implicated via orthology, IEA based on HSD11B1 (Hsa)
- KAR2 (Hsp70 family ATPase KAR2): marker via orthology, IEA based on Hspa5 (Rno)
- KSS1 (mitogen-activated serine/threonine-protein kinase KSS1): marker via orthology, IEA based on MAPK1 (Hsa)
- MET12 (methylenetetrahydrofolate reductase (NAD(P)H) MET12): implicated via orthology, IEA based on MTHFR (Hsa)
- MET13 (methylenetetrahydrofolate reductase (NAD(P)H) MET13): implicated via orthology, IEA based on MTHFR (Hsa)
- MRK1 (putative serine/threonine protein kinase MRK1): implicated via orthology, IEA based on Gsk3b (Rno)
- MYO1 (myosin 1): marker via orthology, IEA based on MYH9 (Hsa)
- NPP1 (nucleotide diphosphatase/phosphodiesterase NPP1): implicated via orthology, IEA based on ENPP1 (Hsa)
- NPP2 (nucleotide diphosphatase/phosphodiesterase NPP2): implicated via orthology, IEA based on ENPP1 (Hsa)
- NRE1 (sepiapterin reductase family protein): implicated via orthology, IEA based on HSD11B1 (Hsa)
- PEP4 (proteinase A): implicated via orthology, IEA based on REN (Hsa), Ren (Rno)
- PKC1 (protein kinase C): implicated via orthology, IEA based on Prkcb (Rno) | marker via orthology, IEA based on PRKCB (Hsa)
- RHO1 (Rho family GTPase RHO1): marker via orthology, IEA based on RHOA (Hsa)
- RIM11 (serine/threonine protein kinase RIM11): implicated via orthology, IEA based on Gsk3b (Rno)
- RPD3 (histone deacetylase RPD3): marker via orthology, IEA based on HDAC2 (Hsa), Hdac2 (Rno)
- RPL40A (ubiquitin-60S ribosomal protein eL40 RPL40A fusion protein): marker via orthology, IEA based on UBA52 (Hsa)
- RPL40B (ubiquitin-60S ribosomal protein eL40 RPL40B fusion protein): marker via orthology, IEA based on UBA52 (Hsa)
- RSR1 (Ras family GTPase RSR1): marker via orthology, IEA based on Rap1a (Rno)
- SCH9 (serine/threonine protein kinase SCH9): marker via orthology, IEA based on AKT1 (Hsa)
- SOD1 (superoxide dismutase SOD1): implicated via orthology, IEA based on SOD1 (Hsa)
- SOD2 (superoxide dismutase SOD2): implicated via orthology, IEA based on SOD2 (Hsa)
- SPE1 (ornithine decarboxylase SPE1): marker via orthology, IEA based on Azin1 (Rno)
- SSA1 (Hsp70 family ATPase SSA1): implicated via orthology, IEA based on HSPA1A (Hsa), HSPA1B (Hsa) | marker via orthology, IEA based on HSPA8 (Hsa)
- SSA2 (Hsp70 family chaperone SSA2): marker via orthology, IEA based on HSPA8 (Hsa) | implicated via orthology, IEA based on HSPA1A (Hsa), HSPA1B (Hsa)
- SSA3 (Hsp70 family ATPase SSA3): implicated via orthology, IEA based on HSPA1A (Hsa), HSPA1B (Hsa) | marker via orthology, IEA based on HSPA8 (Hsa)
- SSA4 (Hsp70 family chaperone SSA4): marker via orthology, IEA based on HSPA8 (Hsa) | implicated via orthology, IEA based on HSPA1A (Hsa), HSPA1B (Hsa)
- TAF14 (TATA-binding protein-associated factor TAF14): marker via orthology, IEA based on Mllt3 (Rno)
- TEP1 (putative phosphatidylinositol-3,4,5-trisphosphate 3-phosphatase): marker via orthology, IEA based on Pten (Rno)
- TOP2 (DNA topoisomerase 2): marker via orthology, IEA based on TOP2A (Hsa)
- TOR1 (phosphatidylinositol kinase-related protein kinase TOR1): implicated via orthology, IEA based on MTOR (Hsa), Mtor (Rno); IEA based on MTOR (Hsa)
- TOR2 (phosphatidylinositol kinase-related protein kinase TOR2): implicated via orthology, IEA based on MTOR (Hsa); IEA based on MTOR (Hsa), Mtor (Rno)
- TYE7 (Tye7p): marker via orthology, IEA based on Srebf1 (Rno), Srebf2 (Rno) | implicated via orthology, IEA based on SREBF1 (Hsa)
- VPS21 (Rab family GTPase VPS21): implicated via orthology, IEA based on Rab5 (Dme)
- VPS30 (beclin 1): marker via orthology, IEA based on Becn1 (Rno)
- VPS33 (tethering complex ATP-binding subunit VPS33): implicated via orthology, IEA based on VPS33B (Hsa)
- VPS73 (putative sugar transporter): implicated via orthology, IEA based on SLC2A1 (Hsa) | marker via orthology, IEA based on Slc2a1 (Rno)
- VVS1 (Vvs1p): marker via orthology, IEA based on Slc2a1 (Rno) | implicated via orthology, IEA based on SLC2A1 (Hsa)
- YCF1 (ATP-binding cassette glutathione S-conjugate transporter YCF1): marker via orthology, IEA based on Abcc3 (Rno)
- YJR096W (aldo-keto reductase superfamily protein): implicated via orthology, IEA based on AKR1B1 (Hsa) | marker via orthology, IEA based on AKR1B1 (Hsa)
- YLL053C (uncharacterized protein): marker via orthology, IEA based on AQP2 (Hsa)
- YMR084W (putative glutamine--fructose-6-phosphate transaminase): marker via orthology, IEA based on GFPT1 (Hsa)
- YMR085W (uncharacterized protein): marker via orthology, IEA based on GFPT1 (Hsa)
- YPR1 (trifunctional aldehyde reductase/carbonyl reductase (NADPH)/glucose 1-dehydrogenase (NADP(+)) YPR1): marker via orthology, IEA based on AKR1B1 (Hsa) | implicated via orthology, IEA based on AKR1B1 (Hsa)
- YPT52 (Rab family GTPase YPT52): implicated via orthology, IEA based on Rab5 (Dme)
- YPT53 (Rab family GTPase YPT53): implicated via orthology, IEA based on Rab5 (Dme)
- ZWF1 (glucose-6-phosphate dehydrogenase): marker via orthology, IEA based on G6pd (Rno)

Further genes annotated to more specific terms (243):
SUA5 IMA3 RPH1 DAL80 CCC2 TIF4631 HOG1 MHT1 ALT2 ROG3 PLB1 SET2 LRO1 IPL1 YHR022C PEX5 ATP5 COQ2 MYO3 RAS2 NPL6 MAL12 SYM1 HSE1 MAL32
SGV1 HMG1 CIT3 GPX2 STE7 IZH2 ERG10 MUP3 ARP2 RAS1 HOS1 LTE1 SPO1 GOR1 VPH1 HMG2 NOP13 FIS1 SEC61 RCY1 YLR001C VTH1 MLH1 PEX14 ICP55
CSC1 ISU1 STE20 SEC10 NUP120 ZNG1 CDC14 SST2 PAN1 HST1 IMA2 SMD1 ERV1 GPI16 SCJ1 ADK2 ALY1 VPS70 BNI1 STV1 NUP84 BDF2 ADP1 SSD1 CDC28
RSC2 CLB2 IZH3 HSP82 HEM2 NUP85 COQ6 TEL1 AAT1 LST7 YJL163C MDR1 MCH5 HSF1 CLB1 BCK1 ECM21 ERS1 OGG1 MCH4 IMA4 RSP5 CLB3 POL2 AVT4
PEX11 MCH2 RTN1 STE6 SPO14 ARP3 BCS1 RAD10 SAS2 BRE1 SEC6 RSC1 PCC1 PEX12 CLB5 CSR2 CLB4 VTH2 SRO77 SME1 FRE7 DFR1 SNF5 PRE3 GDB1
MSH2 AQY3 ISU2 ATP4 NOG1 ARE1 GPX1 YNR065C OLI1 ROD1 PEX3 NSG1 PEX2 NUP133 GZF3 SWI3 YLL032C EST2 GCN5 PTP3 YNK1 ECM38 ESBP6 TRM82 ATG8
ALG5 CIT2 YPK3 GIS1 PEX19 SIZ1 RIM8 MYO5 NFI1 DNM1 KAE1 LAS17 CUL3 SRO7 ALY2 MGM1 IZH1 HOS2 SPT14 HTA1 NUP192 PLB3 PRS4 GTR2 CAK1
HNT2 PEX6 VMA2 ADE6 DPL1 YCR099C SSH1 ARE2 ADE4 HYR1 IFA38 BUD32 GPM2 LDB19 PEP1 HOS4 PLB2 MRL1 ALG9 IMA5 CLB6 NSR1 PEX10 COQ8 NPL3
NIC96 SIR2 FPS1 PAH1 SKM1 BDF1 CYB5 CLA4 NSG2 CGI121 SFH1 DGA1 TIF4632 PEX1 MUP1 GEF1 PBS2 RDI1 MEP2 IMA1 CIT1 TRE2 PEX9 PXA1 MAM3
PHO8 YOR289W RSC8 HSC82 MIH1 ALT1 COP1 GAT1 GPM1 URA2 CAR1 BOR1 PFF1 FKH1 POL30 PEX13 CYC8 ROT2

Disease: kidney disease
A urinary system disease that is located in the kidney.
Identifier: DOID:557
Synonyms: impaired renal function disease; kidney diseases; KIDNEY DISORDER; KIDNEY DYSFUNCTION; nephropathy; renal disease
Parent terms: is a urinary system disease
Child terms with annotated genes: renal fibrosis (16); autosomal dominant tubulointerstitial kidney disease (3); glycogen storage disease X (2); obstructive nephropathy (4); congenital anomalies of the kidney and urinary tract (5); autoimmune interstitial lung, joint, and kidney disease (1); renal hypertension (15); kidney failure (88); nephritis (30); nephrosclerosis (2); nephrogenic diabetes insipidus (8); nephrocalcinosis (4); renal artery disease (3); pyelitis (1); renal artery obstruction (1); cystic kidney disease (25); renal tubular transport disease (26); proteinuria (62); nephrolithiasis (4); Glomerular Diseases (23); Kidney Neoplasms (84); Hyperoxaluria (2); Zellweger syndrome (13); diabetes insipidus (9); Goodpasture syndrome (2)
